Organism: Mus musculus
Source: Enrichr library MGI Mammalian Phenotype 2017
Set type: genes associated with a phenotype

Genes (82):
- Abca7 (ATP-binding cassette, sub-family A member 7)
- Actn4 (actinin alpha 4)
- Aprt (adenine phosphoribosyl transferase)
- Arid5b (AT-rich interaction domain 5B)
- Atmin (ATM interactor)
- Bcl2 (B cell leukemia/lymphoma 2)
- Bmp4 (bone morphogenetic protein 4)
- Bmp7 (bone morphogenetic protein 7)
- Bmper (BMP-binding endothelial regulator)
- Col4a3 (collagen, type IV, alpha 3)
- Col4a4 (collagen, type IV, alpha 4)
- Crb3 (crumbs family member 3)
- Crim1 (cysteine rich transmembrane BMP regulator 1)
- CSHL1
- Cyp17a1 (cytochrome P450, family 17, subfamily a, polypeptide 1)
- Cyp27b1 (cytochrome P450, family 27, subfamily b, polypeptide 1)
- Dchs1 (dachsous cadherin related 1)
- Emx2 (empty spiracles homeobox 2)
- Fat4 (FAT atypical cadherin 4)
- Fgf10 (fibroblast growth factor 10)
- Fgf7 (fibroblast growth factor 7)
- Fgfr2 (fibroblast growth factor receptor 2)
- Foxd1 (forkhead box D1)
- Foxd2 (forkhead box D2)
- Fras1 (Fraser extracellular matrix complex subunit 1)
- Fstl1 (follistatin-like 1)
- Fzd4 (frizzled class receptor 4)
- Gdf11 (growth differentiation factor 11)
- Gdnf (glial cell line derived neurotrophic factor)
- Gfra1 (glial cell line derived neurotrophic factor family receptor alpha 1)
- Ghr (growth hormone receptor)
- Gng13 (guanine nucleotide binding protein (G protein), gamma 13)
- Gnpda1 (glucosamine-6-phosphate deaminase 1)
- Gpc2 (glypican 2 cerebroglycan)
- Grip1 (glutamate receptor interacting protein 1)
- Hells (helicase, lymphoid specific)
- Hhipl1 (hedgehog interacting protein-like 1)
- Hpse2 (heparanase 2)
- Itga3 (integrin alpha 3)
- Itga8 (integrin alpha 8)
- Kdm1a (lysine (K)-specific demethylase 1A)
- Kif26b (kinesin family member 26B)
- Kiss1r (KISS1 receptor)
- Kl (klotho)
- Lama5 (laminin, alpha 5)
- Lmx1b (LIM homeobox transcription factor 1 beta)
- Lrrk2 (leucine-rich repeat kinase 2)
- Mgp (matrix Gla protein)
- Mmachc (methylmalonic aciduria cblC type, with homocystinuria)
- Mmp14 (matrix metallopeptidase 14 (membrane-inserted))
- Psap (prosaposin)
- Mycn (Mycn proto-oncogene, bHLH transcription factor)
- Notch2 (notch 2)
- Npnt (nephronectin)
- Pax2 (paired box 2)
- Pbx1 (pre B cell leukemia homeobox 1)
- Pdgfb (platelet derived growth factor subunit B)
- Pik3c2a (phosphatidylinositol-4-phosphate 3-kinase catalytic subunit type 2 alpha)
- Plxnb2 (plexin B2)
- Pou3f3 (POU domain, class 3, transcription factor 3)
- Ptgs2 (prostaglandin-endoperoxide synthase 2)
- Ptk7 (PTK7 protein tyrosine kinase 7)
- REN
- Ret (ret proto-oncogene)
- Sall1 (spalt like transcription factor 1)
- Sgpl1 (sphingosine phosphate lyase 1)
- Six1 (sine oculis-related homeobox 1)
- Six2 (sine oculis-related homeobox 2)
- Xdh (xanthine dehydrogenase)
- Sra1 (steroid receptor RNA activator 1)
- Sulf2 (sulfatase 2)
- Tcf21 (transcription factor 21)
- Tfap2b (transcription factor AP-2 beta)
- Tiparp (TCDD-inducible poly(ADP-ribose) polymerase)
- Tns2 (tensin 2)
- Trpv5 (transient receptor potential cation channel, subfamily V, member 5)
- Uox (urate oxidase)
- Vegfa (vascular endothelial growth factor A)
- Wnt11 (WNT family member 11)
- Wnt9b (WNT family member 9B)
- Wt1 (WT1 transcription factor)
- Zfp950 (zinc finger protein 950)

Gene list: MP:0002989 small kidney
